Gene list: SNU308
Species: Homo sapiens
Database: Harmonizome dataset CCLE Cell Line Gene CNV Profiles
Description: cell line derived from biliary_tract (Cancer Cell Line Encyclopedia)
Set type: cell line
Association: gene-cell line associations by copy number variation of gene across cell lines
Measurement: copy number variation by microarray

High copy number (449):
LITAF, TRMT13, DBT, DPH5, ZNF644, CDC14A, EXTL2, TGFBR3, BCAR4, TXNDC11, MIR5698, EPHX4, SNX7, FRRS1, ZC3H7A, SLC30A7, SLC35A3, MIR553, HFM1, SLC71A1, RSL1D1, HSP90B3P, AGL, VCAM1, LINC01349,
HS3ST4, RTCA, GSPT1, SNN, CDC7, LOC100129620, BARHL2, ABCD3, PLPPR4, F3, ZNF326, PLPPR5, SASS6, PALMD, BRDT, LRRC39, GPR88, BTBD8, TNP2, SOCS1, PRM1, PRM2, PRM3, DEXI, TVP23A,
NUBP1, CIITA, CLEC16A, LOC729970, CNN3, SLC44A3, MIR3976HG, AKAIN1, LINC00667, LINC00526, ZBTB14, EPB41L3, ARHGAP28, MIR3976, TMEM200C, MIR4317, LINC01387, L3MBTL4, GFI1, C1orf146, RPAP2, GLMN, LOC100129138, BFAR, PARN,
PLA2G10, COL11A1, RNPC3, RRN3, NTAN1, METTL4, LPIN2, LOC727896, CBX3P2, NDC80, EMILIN2, RMI2, ABCA4, ARHGAP29, DNTTIP2, GCLM, ZNF185, MIR365A, MIR193B, MRTFB, LOC100129046, FNBP1L, NUDT4B, LOC100131564, SNORD21,
DR1, EVI5, RPL5, SNORA66, DIPK1A, MTF2, TMED5, CCDC18, MIR760, BCAR3, MIR3180-4, DNAJA1P5, OLFM3, ABCC6P2, LINC00668, LAMA1, LRRC30, LINC00470, ACTG1P4, AMY2B, IMPA2, GNAL, CIDEA, CHMP1B, MPPE1,
PTPN2, CEP192, SEH1L, RNMT, PSMG2, CEP76, MIMS1, MIR4526, MIR5190, LDLRAD4-AS1, TUBB6, PRELID3A, AFG3L2, SPIRE1, S1PR1, SMCHD1, DLGAP1-AS3, DLGAP1-AS5, MYOM1, MTCL1, RAB12, ANKRD12, NDUFV2, RAB31, PPP4R1,
RALBP1, TWSG1, TXNDC2, NAPG, APCDD1, NOMO1, MIR484, CEP20, MARF1, NDE1, ABCC1, CYP4F35P, MYL12B, MYL12A, ANKRD20A5P, C18orf61, DLGAP1, DLGAP1-AS1, LOC100192426, VAPA, PIEZO2, NPIPA1, ABCC6, POTEC, CXADRP3,
MIR3156-2, ZNF519, LDLRAD4, TGIF1, MIR1972-2, MIR1972-1, PDXDC2P-NPIPB14P, MIR2682, MIR137, MIR137HG, LOC729987, MPV17L, FLJ31662, REDIC1, ABCD2, HSP90AB3P, TNFRSF17, BMERB1, LOC644669, MEPE, PTPRM, RWDD3, ABCG2, TLCD4, PKD2,
SPP1, SUPT3H, PKD1P1, PDXDC1, ANKRD30B, ANKRD30A, SNX29, PTBP2, MYH11, DPYD-AS1, TLCD4-RWDD3, C4orf17, ADH7, ADH6, PCNAP1, ADH1B, ADH1A, ADH1C, XYLT1, ADH5, CT45A6, ADH4, PDHA2, METAP1, EIF4E,
MIR3684, LOC100507053, DKK2, GALNT15, YAF2, PITX2, RAP1GDS1, ZBTB8A, ENPEP, CNTN1, STPG2, PDLIM5, SAGE1, CT45A5, DPYD, ZC3H13, ELOVL6, RASSF8, SEC24B, CFI, CASP6, PLA2G12A, MCUB, ALK, TSPAN5,
MIR548G, GAR1, RRH, LRIT3, EGF, NEK9, BMPR1B, MIR1911, MIR1298, ARNT, FOS, LINC01220, TMED10, ZCCHC12, MIR764, MIR1264, MIR1912, SNORA35, NOMO3, DOCK11, LONRF3, UNC5C, MIR448, FAM13A-AS1, GPRIN3,
TIGD2, IL13RA1, MIR1277, WDR44, MIR3978, SNORD96B, NXT2, TRPC5OS, TRPC5, FAM13A, TGIF2LX, NKRF, SEPTIN6, TMEM164, KCNE5, PGRMC1, CPXCR1, GUCY2F, SLC25A5-AS1, SLC25A5, DCX, CAPN6, MIR4329, AMOT, ALG13,
FAM133A, NAP1L3, UBE2A, STEEP1, MIR766, ACSL4, KIAA1210, PSMD10, KLHL13, RPL39, SNORA69, SOWAHD, UPF3B, NDUFA1, RNF113A, CT83, SLC6A14, MID2, SERTM2, COL4A6, ATG4A, VSIG1, LHFPL1, RPS26P11, CDX4,
NAP1L2, NAP1L6P, MAGEE1, TSC22D3, ATP1B4, CUL4B, TMEM255A, NKAPP1, RHOXF1, ZBTB33, SNCA-AS1, SNCA, SMIM24, TEX13A, AGTR2, CRIPTO3, CHRDL1, PLS3, RLIM, SLC25A43, PABPC1L2A, PABPC1L2B, MAP2K4P1, PBDC1, CT47A10,
CT47A12, CT47A11, CT47A1, GLUD2, CT47A9, CT47A5, CT47A3, CT47B1, CT47A8, CT47A2, CT47A4, CT47A7, CT47A6, C1GALT1C1, MCTS1, TAF9B, MIR548M, RTL9, IRS4, MIR545, MIR374C, MIR421, MIR374A, ZCCHC13, XIST,
MIR374B, TEX13B, HTR2C, RTL5, ERCC6L, PIN4, FLJ44635, NALF2, PJA1, GPR174, MIR4328, ITM2A, P2RY10, TBX22, LAMP2, LOC643486, CYSLTR1, RTL3, LPAR4, TENT5D, NFIC, NKAP, AMMECR1, JPX, SLC16A2,
NEXMIF, RTL4, CXCR3, GCNA, CITED1, RPS4X, PHKA1, RPA4, PRPS1, PGK1, TTC3P1, MAGEE2, RAB34, SNORD42B, SNORD4A, SNORD4B, SNORD42A, TLCD1, RPL23A, FTX, P2RY4, AWAT1, PDZD11, NLGN3, MED12,
IL2RG, FOXO4, CXorf65, SNX12, INGX, OGT, LOC100132741, LINC00891, HDAC8, EFNB1, PCDH11X, PWWP3B, DRP2, CENPI, TIMM8A, TAF7L, NXF4, TMSB15A, ARMCX5-GPRASP2, GPRASP1, GPRASP2, GPRASP3, ARMCX5, TRAF4

Low copy number (553):
NTRK2, PTP4A1, LGSN, FRMPD4, UQCR11, RET, MICAL2, MIR548A2, PHF3, NELL2, ANO6, DBX2, IRAK4, TWF1, TMEM117, RACGAP1P1, LINC00938, ARID2, PLEKHA8P1, PUS7L, ALG14, ZHX2, LRRC38, TCF3, HCP5,
HCG26, MICA, MYLK2, TPX2, HM13-AS1, ID1, MIR3193, COX4I2, BCL2L1, LINC00028, MCTS2, HM13, DEFB123, DEFB124, REM1, DUSP15, FOXS1, HCK, SLC24A3, DEFB119, DEFB122, DEFB121, CR1L, MYO9A, CIMIP1,
CCM2L, XKR7, PPP4R1L, PRIM2, DEFB116, DEFB115, TM9SF4, POFUT1, PLAGL2, TSPYL3, ZBP1, DEFB118, PDRG1, TTLL9, RBM38, DSC3, MIR548O2, C20orf203, PMEPA1, MIR4532, PCK1, CTCFL, GNAS, GNAS-AS1, MIR296,
MIR298, STX16-NPEPL1, NPEPL1, STX16, RAB22A, RAE1, ASXL1, KIF3B, LOC100506384, NELFCD, LOC149950, APCDD1L, MLLT10P1, PPP1R3D, FAM217B, SYCP2, EDN3, ZNF831, ATP5F1E, CTSZ, RPL23AP82, CASP12, CASP4, PDHA1, MAP7D2,
MIR23C, RPS6KA3, SCARNA9L, EIF1AX, MIR4533, PHKA2-AS1, PHKA2, VAPB, MIR1257, MOSPD2, FANCB, HELZ2, TCEA2, RGS19, LKAAEAR1, SOX18, MIR646HG, C20orf204, CDH26, MIR941-3, MIR941-2, MIR941-1, MIR941-4, UCKL1-AS1, SAMD10,
ZNF512B, UCKL1, MIR1914, PRPF6, MIR647, TPD52L2, ABHD16B, CARD16, FRG1BP, PRELID3B, SLMO2-ATP5E, TUBB1, CASP1, LOC729609, NPBWR2, CARD17P, OPRL1, CARD18, FNDC11, SRMS, PTK6, STMN3, PPDPF, CNKSR2, PHEX-AS1,
KLHL34, YY2, SMPX, MBTPS2, CBLL2, RS1, CDKL5, BEND2, SCML1, RBBP7, TXLNG, GEMIN8, LINC01203, ATXN3L, GS1-600G8.3, PTGER4, TTC33, LOC100506548, SNORD72, RPL37, TNFRSF6B, ANXA2R, LOC100132356, LOC153684, PAIP1,
ZGPAT, SLC2A4RG, LIME1, EGFLAM-AS4, NOL4L, PAK3, CASP5, BCLAF3, MIR3650, LIFR, MSL3, HCCS, RICTOR, CCL28, HMGCS1, TMEM267, NIM1K, EEF1A2, SMS, C5orf34, PHEX, PRDX4, SUPT20HL2, SAT1, SUPT20HL1,
EIF2S3, ZFX, ZFX-AS1, CXorf58, APCDD1L-DT, MIR548AX, S100G, CA5B, ZRSR2, INE2, MROH2B, SELENOP, EGFL6, RAB9A, TRAPPC2, LOC643733, SCARNA23, ARX, DNAJC5, LOC648987, NNT, ARFRP1, FAM120C, WNK3, RBM10,
NDUFB11, UBA1, INE1, CDK16, USP11, OSMR, DAB2, RTEL1, RTEL1-TNFRSF6B, COL20A1, MIR4326, ARFGAP1, MIR124-3, FLJ16779, CHRNA4, MIR3196, BIRC7, YTHDF1, NKAIN4, AMELX, KCNQ2, DDX53, APOO, KLHL15, PTCHD1,
SCML2, PPEF1, RAI2, MIR4768, SYAP1, AP1S2, CA5BP1, BMX, CCDC152, GLRA2, TCEANC, OFD1, PRKAA1, MIR4758, ZBTB35, RBBP8NL, CABLES2, RPS21, LINC00029, LINC01056, PPP4R3C, EGFLAM, SMC1A, MIRLET7F2, RIBC1,
HUWE1, MIR98, HSD17B10, LINC01545, JADE3, SSX5, RGN, ARAF, CFP, SNORA11C, ELK1, MRPS30, RIMOC1, FBXO4, OGFR, MRGBP, MAGEB6, GHR, NHS, REPS2, GRPR, ACE2, CLTRN, MIR133A2, SLCO4A1-AS1,
SLCO4A1, FYB1, ASB11, TCFL5, DPH3P1, COL9A3, CARD6, PSMA7, HRH3, ADRM1, LAMA5, BHLHE23, DCAF8L1, MAGEB10, TSPYL2, GPR173, SSX3, MIR221, MIR222, ZNF182, MIR4769, SYN1, TIMP1, ZNF41, RP2,
ZNF157, UXT, UXT-AS1, TASL, VENTXP1, MAGEB18, OXCT1, CTPS2, VEGFD, PIGA, GID8, SLC17A9, POLA1, LSM14B, MTG2, FGF10, KDM5C, XAGE3, SSX8P, PORCN, EBP, XAGE5, SPANXN5, FTSJ1, SLC38A5,
SSX7, GSPT2, MAGED1, PTEN, ZNF674, ZNF674-AS1, CXXC1P1, CD99P1, FTHL17, GK, TAB3, LINC00102, CD99, LINC00659, MAGEB2, MAGEB3, MAGEB1, MAGEB4, CRMA, MIR1-1, KHDRBS2, DIDO1, C9, GPM6B, OSBPL2,
DCAF8L2, IQSEC2, GAGE12H, CCDC22, TBC1D25, RBM3, CACNA1F, GAGE12D, GAGE12G, GAGE12C, GAGE6, GAGE12E, GAGE1, WDR13, GAGE12B, GAGE12F, GAGE8, GAGE7, GAGE12J, FOXP3, GAGE2E, GAGE4, PPP1R3F, GAGE2A, GAGE2B,
GAGE13, GAGE2D, GAGE2C, GAGE12I, GAGE5, CHST7, H2AP, GATA5, SSX1, ZBED1, DHRSX, CSF2RA, CRLF2, ASMTL, MIR3690, IL3RA, SLC25A6, ASMTL-AS1, P2RY8, ASMT, AKAP17A, NR0B1, PLCXD3, ACOT9, PDK3,
MIR1-1HG, SS18L1, PCMTD2, CCND2, SUV39H1, WAS, GLOD5, MIR501, GPKOW, GATA1, MAGIX, PCSK1N, MIR532, MIR362, MIR500A, CCNB3, MIR500B, MIR502, TIMM17B, ERAS, MIR188, PQBP1, PIM2, WDR45, SLC35A2,
PLP2, MIR660, SYP, PRICKLE3, KRABD4, SLC9A7, VCX3A, NDP, XK, CYBB, DYNLT3, ZNF81, SDHAP1, PPP2R3B, LINC00685, PLCXD1, GTPBP6, PPP1R2C, SH3KBP1, MID1IP1, RPGR, FAM47B, FAM9A, FAM9B, JAK1,
ADGRG2, SFTPA1, FAM47C, PRAF2, GRIPAP1, OTUD5, CCDC120, TFE3, AKAP4, KCND1, HDAC6, BMP15, NUDT11, DGKK, HCN1, FUNDC1, MIR4770, PRPS2, MAOA, MAOB, VCX3B, NYX, MAP3K15, MPC1L, CXorf38,
ATP6AP2, MED14, OTC, MAGEB16, LOC100288814, ASB9, PCCB, USP27X, USP27X-DT, PHF8, PAGE4, PAGE1, NUDT10, C6, LOC63930, KIR3DL3, DIPK2B, PRRG1, SHOX, ARSH, DDX3X, GPR34, TMEM47, FAM47A, GUSBP4,
PHACTR3, MS4A1, LOC389906, ARSL, ARSD, GPR82, LOC100132831, TSPAN7, CFAP47, LINC00314, LANCL3, MXRA5, LINC01546, MIR651, GPR143, LINC00161, DUSP21, ANOS1, USP9X, C7, NTSR1, LINC01281, EFHC2, VCX2, MIR548F5,
FAM27C, PRKX, CASK
